Organism: Mus musculus
Source: Gene Ontology annotations
Aspect: biological process
Evidence codes: IBA biological aspect of ancestor; IDA direct assay; IEA electronic annotation; IGI genetic interaction; IMP mutant phenotype; ISO sequence orthology; ISS sequence or structural similarity

Genes annotated directly (21):
- Vav1 (vav guanine nucleotide exchange factor 1): acts upstream of or within, IGI with Sh2d1b1 PMID:20962259; IGI with Sh2d1b2 PMID:20962259
- Sh2d1b2 (SH2 domain containing 1B2): acts upstream of or within, IGI with Sh2d1a (positively regulates natural killer cell mediated cytotoxicity) PMID:19648922; IGI with Sh2d1b1 (positively regulates natural killer cell mediated cytotoxicity) PMID:19648922; IGI with Sh2d1b1 PMID:20962259; IGI with Vav1 PMID:20962259 | involved in, IEA
- Lag3 (lymphocyte-activation gene 3): acts upstream of or within, IDA (positively regulates natural killer cell mediated cytotoxicity) PMID:8602528; IMP (positively regulates natural killer cell mediated cytotoxicity) PMID:8602528
- Raet1e (retinoic acid early transcript 1E): involved in, ISS
- Klri1 (killer cell lectin-like receptor family I member 1): involved in, IBA
- Klrd1 (killer cell lectin-like receptor, subfamily D, member 1): involved in, IBA; IEA; ISO
- Cd160 (CD160 antigen): involved in, ISS; IEA; ISO
- Il18rap (interleukin 18 receptor accessory protein): acts upstream of or within, IMP (happens during cellular response to interleukin-18) PMID:15843532
- Klrb1c (killer cell lectin-like receptor subfamily B member 1C): acts upstream of or within, IDA PMID:10229823; IDA PMID:10229828
- Sh2d1a (SH2 domain containing 1A): acts upstream of or within, IMP (positively regulates natural killer cell mediated cytotoxicity) PMID:16127454; IGI with Sh2d1b1 (positively regulates natural killer cell mediated cytotoxicity) PMID:19648922; IGI with Sh2d1b2 (positively regulates natural killer cell mediated cytotoxicity) PMID:19648922
- Klri2 (killer cell lectin-like receptor family I member 2): involved in, IBA
- Il21 (interleukin 21): acts upstream of or within, IDA (positively regulates natural killer cell mediated cytotoxicity) PMID:14764669 | involved in, IBA; IEA; ISO
- Stat5b (signal transducer and activator of transcription 5B): acts upstream of or within, IMP (positively regulates natural killer cell mediated cytotoxicity) PMID:9841920 | involved in, IEA
- Klrk1 (killer cell lectin-like receptor subfamily K, member 1): acts upstream of or within, IMP PMID:12645935 | involved in, IDA PMID:15294961; IEA; IBA
- Crtam (cytotoxic and regulatory T cell molecule): involved in, IDA PMID:15811952; IEA; ISO; ISS PMID:15811952
- Sh2d1b1 (SH2 domain containing 1B1): acts upstream of or within, IGI with Sh2d1a (positively regulates natural killer cell mediated cytotoxicity) PMID:19648922; IGI with Sh2d1b2 (positively regulates natural killer cell mediated cytotoxicity) PMID:19648922; IGI with Sh2d1b2 PMID:20962259; IGI with Vav1 PMID:20962259 | involved in, IEA
- Stat5a (signal transducer and activator of transcription 5A): acts upstream of or within, IMP (positively regulates natural killer cell mediated cytotoxicity) PMID:9841920 | involved in, IEA
- H2-M3 (histocompatibility 2, M region locus 3): acts upstream of or within, IMP PMID:16476767
- Klre1 (killer cell lectin-like receptor family E member 1): acts upstream of or within, IMP PMID:14707119 | involved in, IBA
- Cadm1 (cell adhesion molecule 1): involved in, IDA PMID:15811952; IEA; ISO
- Rasgrp1 (RAS guanyl releasing protein 1): involved in, IBA; IEA; ISO

Genes annotated directly: involved in, IEA; ISO (6):
- Pik3c3 (phosphatidylinositol 3-kinase catalytic subunit type 3)
- Il12a (interleukin 12a)
- Cd226 (CD226 antigen)
- Nectin2 (nectin cell adhesion molecule 2)
- Lamp1 (lysosomal-associated membrane protein 1)
- Ap1g1 (adaptor protein complex AP-1, gamma 1 subunit)

Genes annotated directly: involved in, ISO (7):
Pvr, Gimap3, Bid, Raet1c, Slamf6, H60b, Gimap5

Further genes annotated to more specific terms (3):
- Il12b (interleukin 12b)
- Raet1b (retinoic acid early transcript beta)
- Ulbp1 (UL16 binding protein 1)

GO term: positive regulation of natural killer cell mediated cytotoxicity
Any process that activates or increases the frequency, rate or extent of natural killer cell mediated cytotoxicity.
Identifier: GO:0045954
Synonyms: positive regulation of natural killer cell mediated cell death; positive regulation of natural killer cell mediated cell killing; positive regulation of NK cell mediated cell death; positive regulation of NK cell mediated cell killing; positive regulation of NK cell mediated cytotoxicity; up regulation of natural killer cell mediated cytotoxicity
Parent terms: is a positive regulation of leukocyte mediated cytotoxicity; is a positive regulation of natural killer cell mediated immunity; is a regulation of natural killer cell mediated cytotoxicity
Regulates: positively regulates natural killer cell mediated cytotoxicity
Child terms with annotated genes: positive regulation of natural killer cell mediated cytotoxicity directed against tumor cell target (7); susceptibility to natural killer cell mediated cytotoxicity (5); positive regulation of natural killer cell degranulation (3)
